# axoneme part

Organism: Homo sapiens
Source: Harmonizome dataset COMPARTMENTS Text-mining Protein Localization Evidence Scores
Set type: cellular component
Association: protein-cellular component associations from automated text-mining of biomedical literature
Measurement: association by text-mining

Any constituent part of an axoneme, the bundle of microtubules and associated proteins that forms the core of cilia (also called flagella) in eukaryotic cells and is responsible for their movements. (Gene Ontology, GO_0044447)

Genes (416):
DNAH9, ODF1, SERPINE2, IFT172, DNAH5, IFT88, COA8, DYNC2H1, IFT20, IFT52, DNAI1, DYNC1H1, DNAH12, DNAH14, RSPH4A, IFT57, IFT27, IFT140, IFT46, WDR19, SNX1, IFT81, SNX2, IFT25, IFT80,
RSPH6A, ODF2, IFT74, DNAI2, SPAG4, KIF3A, CIMAP1A, DYNC2LI1, KIF17, SNX6, CCDC39, ANXA7, TEKT2, RSPH1, SNX5, IFT22, SPAG6, SPATA18, TULP3, CCDC40, ARL13B, IFT54, DYNLT2, VPS29, IGHV1-2,
ODAD1, RSPH9, SNX4, SHH, SMO, ODAD2, ODAD3, GLI3, HYDIN, SNX9, SNX10, SNX3, DYNC2I2, DNAH11, DNALI1, DYNLL1, TEKT1, KIF3B, IFT56, IFT122, SNX27, IFT38, PHF12, VPS35, RAB23,
TUBA1A, ODF4, GLI2, PRTN3, DNAAF2, BBS7, SPAG5, WDR35, DRC2, RSPH3, MIA2, TRIP11, DGAT2L6, TEKT4, BBS2, PACRG, KLC3, ANKMY2, VDAC2, PKD2, SNX14, DNAJB13, RPGR, FUZ, DNAAF19,
IFT43, CCDC22, CCDC93, TSLIG3A, SNX16, DNAAF4, DYNC1I2, DNAH1, IFT70B, FSCB, SPEF2, SNX15, SNX8, ROPN1L, DNAL1, DNAAF1, DNAAF11, CFAP161, GLI1, GSTM5, SNX22, CEP164, DAW1, LCA5, B9D2,
SUFU, BBS4, NEK1, GPR161, MSH6, HSPB9, SPEF1, ROPN1, SNX21, RAB8A, PTCH1, DNAH7, DYNLT1, FOXJ1, IGF2R, SNX11, AMPH, TRAPPC3, SMCP, DRC7, DPY30, KIF7, SPZ1, FILIP1L, NIN,
SNX13, CD79A, INVS, AKAP3, NME5, CALM3, CALM2, DNAAF5, CALM1, GSDME, CABIN1, PTCHD3, TTC8, BPI, TEKT3, DLGAP4, SNX17, ARPC4, TXNDC2, TTL, CST8, HTR2B, TTLL9, NAT14, SNX12,
MKS1, CEP290, RPGRIP1, SNX25, BASP1, TUB, TTC21B, TARS1, PRNT, CAPZA3, GDF1, NEK11, TBC1D5, TMEM131, RTRAF, DNAH8, PPP1R16A, CEP83, NPHP4, DENND5A, TRAPPC8, HSPB3, SNX31, HAVCR1, CEP162,
GAPDHS, AKAP1, SNX19, ADIG, TTLL1, RFX1, CNGA4, IQCB1, AK1, IPPK, TBCC, TTLL6, PCNT, TNPO1, NPHP1, BRWD1, NME8, VDAC3, AK2, EVC2, ATMIN, EPGN, RFX3, SSTR3, RP2,
SNX33, DYNLL2, MTR, TNS3, PXK, PLCH2, PITX2, MNS1, OSTC, CILK1, KIF27, B9D1, PPP1R7, ZP4, CNGA2, RMND5A, MIF, DRC4, TXN, OAZ2, PPT2, CCT6A, ELSPBP1, HSPB2, ARFIP2,
ZMYND10, PACSIN3, TTBK2, EEA1, PLEKHB1, OAZ3, KRT9, CNTLN, ZPBP, HIF3A, AKAP4, EVC, PRICKLE1, SPOP, KCNJ9, MPO, DNAJB1, UAP1, CAPZB, CCIN, POLL, HSPB6, TUBD1, NISCH, PROP1,
MALL, CC2D2A, SPAG1, TULP1, NEK7, SPRR1B, WWC1, HNRNPH1, PSMC3, AXIN2, CNTROB, MGAM, SSX2IP, C1D, HSPB7, NHS, KIFAP3, CELSR3, ZP2, GOLGA5, SGK3, IHH, MARCHF7, PDE3B, SEMA6A,
POLB, ARL3, NME3, NME4, NME2, NUDC, VLDLR, BBS1, NEK9, NEK6, CCT4, CEP135, GBP1, DSTN, STX17, SERPINB1, GAPDH, PIGR, STRBP, RABEP1, DBT, GSTM3, DAND5, ENO1, PLCZ1,
ZP3, GOPC, GPX5, GPX4, TPI1, PRKAR2B, GPX1, NT5C, DSCAM, PIGA, OAZ1, FDFT1, NEK2, GSTM2, GLG1, GRIN2C, PKM, SNRPN, POTEI, ACT, POTEF, WASH7P, WASH6P, WASHC1, MARCKS,
LEPR, DDX6, ALDOA, GNAT3, ACTG2, STX5, SOX17, PRMT1, LDHC, ASPH, DOCK1, S100A6, ACTA2, BDP1, NEUROD1, AHSG, KCNA4, HSPB8, CRYAA, SERPINC1, PDIA3, HSPB1, CA2, PTPA, IL13,
PIP, DMPK, SERPINB6, PKD1P6, SRRM1, ELP1, APPL1, TCF3, SPAG9, APP, SH3GL2, PPP1CC, CSN2, PTMS, TFRC, PKLR, SORT1, CDC25A, CDK5, PLK1, MYO7A, MARK2, LDB3, KCNJ2, PEX14,
TYMS, TNFRSF14, DCTN1, ITGB7, ITGB8, ITGB6, HSPA4, HDAC6, MT-ATP8, PAFAH1B1, DYSF, ISL1, CSN3, CTSH, CLU, PIK3C3
